Pathway: Repression of WNT target genes
Species: Rattus norvegicus
Database: Reactome, Enrichment Map gene sets
Identifier: 10186355
Note: members projected from human orthologs

Genes (10):
Tle2, Ctbp2, Tcf7l2, Ctbp1, Tcf7, Tle4, Tle3, Tle1, Lef1, Tcf7l1
